WP_EXERCISE_INDUCED_CIRCADIAN_REGULATION
Homo sapiens, MSigDB 2026.2.Hs, WikiPathways

Exercise induced circadian regulation

Exact source: WP410

Members (48):
TAB2 IDI1 GSTM3 PER2 HSPA8 CEBPB PER1 HERPUD1 RBPMS STBD1 CLDN5 H2BC15 NCKAP1 DNAJA1 CRY1 GFRA1 GSTP1 SF3A3 CLOCK QKI UCP3 BMAL1 CRY2 SUMO1 BTG1
ETV6 PSMA4 PPP2CB ZFR SUMO3 NR1D2 ERC2 AZIN1 PPP1R3C TOB1 UGP2 EIF4G2 PIGF CBX3 NCOA4 HLA-DMA PURA KLF9 VAPA TUBB3 DAZAP2 MYF6 G0S2
